psychosocial stressor
Homo sapiens, DisGeNET, all sources

UMLS: C0748073
Class: Mental or Behavioral Dysfunction

Score below 0.1, mostly text-mined (18):
IL6 POMC CCND1 BDNF CRH DRD2 GRM5 GRM7 CXCL8 LTBP3 NOS1 OXTR PAM REN SLC6A4 LRIT1 DCDC2 SHCBP1
